Organism: Homo sapiens
Source: miEAA, miRTarBase mature

microRNAs (1):
- hsa-miR-124-3p

microRNA set: SNTA1
